Disease: Nonproliferative diabetic retinopathy
Species: Homo sapiens
Database: DisGeNET, all sources
UMLS: C0004606
Class: Disease or Syndrome

Score below 0.1, mostly text-mined (41):
- VEGFA (vascular endothelial growth factor A)
- ACE (angiotensin I converting enzyme)
- POLA1 (DNA polymerase alpha 1, catalytic subunit)
- PLXNA2 (plexin A2)
- IL6 (interleukin 6)
- CXCL8 (C-X-C motif chemokine ligand 8)
- TNF (tumor necrosis factor)
- AGER (advanced glycosylation end-product specific receptor)
- AGT (angiotensinogen)
- ANGPT2 (angiopoietin 2)
- VPS51 (VPS51 subunit of GARP complex)
- CASP1 (caspase 1)
- CHN2 (chimerin 2)
- CNTF (ciliary neurotrophic factor)
- EDN1 (endothelin 1)
- EGF (epidermal growth factor)
- EPO (erythropoietin)
- FGF1 (fibroblast growth factor 1)
- GDNF (glial cell derived neurotrophic factor)
- GFER (growth factor, augmenter of liver regeneration)
- HGF (hepatocyte growth factor)
- HP (haptoglobin)
- IFNG (interferon gamma)
- IL1B (interleukin 1 beta)
- NGF (nerve growth factor)
- PGF (placental growth factor)
- RBP3 (retinol binding protein 3)
- SORD (sorbitol dehydrogenase)
- TGFB1 (transforming growth factor beta 1)
- TGFB2 (transforming growth factor beta 2)
- PLA2G7 (phospholipase A2 group VII)
- KMT2D (lysine methyltransferase 2D)
- AKR1A1 (aldo-keto reductase family 1 member A1)
- ANGPTL3 (angiopoietin like 3)
- ANGPTL4 (angiopoietin like 4)
- IL26 (interleukin 26)
- ANGPTL8 (angiopoietin like 8)
- MALAT1 (metastasis associated lung adenocarcinoma transcript 1)
- MIR17 (microRNA 17)
- MIR20B (microRNA 20b)
- HOTAIR (HOX transcript antisense RNA)
